Kidney-L3-Medullary Fibroblast
Homo sapiens, Enrichr library Azimuth 2023

Set type: marker genes of a cell type
Resource: https://azimuth.hubmapconsortium.org/

Genes (9):
ATRNL1, CLMP, HPSE2, LAMA2, LPAR1, LSAMP, MEIS1, NID1, PID1
